microRNA set: TMEM223
Species: Homo sapiens
Database: miEAA, miRTarBase mature

microRNAs (1):
hsa-miR-671-3p
